# distal arthrogryposis type 2B2

Organism: Drosophila melanogaster
Source: Alliance of Genome Resources disease annotations
Evidence codes: IEA electronic annotation

A distal arthrogryposis type 2B that has material basis in heterozygous mutation in the TNNT3 gene on chromosome 11p15.5.

Associated genes (1):
- up (upheld): implicated via orthology, IEA based on TNNT3 (Hsa)

Identifier: DOID:0111601
Synonyms: DA2B2; TNNT3-RELATED CONDITION
Parent terms: is a autosomal dominant disease; is a distal arthrogryposis type 2B
